Phenotype: starved
Species: Caenorhabditis elegans
Database: WormBase phenotype annotations
Description: Animals exhibit morphological characteristics that are the outcome of nutrient deprivation. In C. elegans, starved worms have fewer refractile granules in intestinal cells, making them appear pale. Strongly starved mutants are small and thin, and tend to retain fewer eggs than control animals.
Identifier: WBPhenotype:0000547
Parent terms: is a organism homeostasis metabolism variant

Genes whose perturbation gives this phenotype (16):
- eat-5 (Innexin eat-5): (allele) WBPaper00001709
- inx-6 (Innexin-6): (allele) WBPaper00005996
- egl-4 (cGMP-dependent protein kinase;cGMP-dependent protein kinase egl-4): (allele) WBPaper00001709
- C27A12.11 (ncRNA): (allele) WBPaper00005973
- mir-4932 (ncRNA): (allele) WBPaper00032235
- smn-1 (Tudor domain-containing protein): (allele) WBPaper00032235
- valv-1 (Cysteine-rich protein 1): (RNAi) WBPaper00031650
- eat-20 (Abnormal pharyngeal pumping eat-20): (allele) WBPaper00003907
- avr-15 (Ig-like domain-containing protein;Neurotransmitter-gated ion-channel transmembrane domain-containing protein): (allele) WBPaper00002920
- nanp-1 (Phosphoglycolate phosphatase): (allele) WB:WBVar00144755
- pha-2 (Homeobox protein HEX homolog pha-2): (allele) WBPaper00001709
- ceh-2 (Homeobox protein ceh-2): (allele) WBPaper00005973
- eat-6 (Sodium/potassium-transporting ATPase subunit alpha): (allele) WBPaper00001709
- unc-89 (Muscle M-line assembly protein unc-89): (allele) WB:WBVar00000029
- asp-1 (Aspartic protease 1): (allele) WB:WBVar00249698
- H30A04.2 (ncRNA): (allele) WBPaper00003907
